Gene set: Tiotropium
Species: Homo sapiens
Database: Harmonizome dataset HMDB Metabolites of Enzymes
Link: http://www.hmdb.ca/metabolites/HMDB15479
Set type: metabolite
Association: protein-metabolite associations by manual literature curation
Measurement: association by literature curation

Genes (7):
CHRM1, CHRM2, CHRM3, CYP2D6, CYP3A4, SLC22A4, SLC22A5
